GO term: threonine aldolase activity
Species: Mus musculus
Database: Gene Ontology annotations
Description: Catalysis of the reaction: L-threonine = glycine + acetaldehyde.
Identifier: GO:0004793
Synonyms: L-threonine aldolase activity
Parent terms: is a aldehyde-lyase activity
Child terms with annotated genes: L-allo-threonine aldolase activity (2)
Aspect: molecular function
Evidence codes: IEA electronic annotation; ISO sequence orthology; ISS sequence or structural similarity

Genes annotated directly (1):
- Shmt1 (serine hydroxymethyltransferase 1 (soluble)): enables, ISS; IEA; ISO

Further genes annotated to more specific terms (1):
- Shmt2 (serine hydroxymethyltransferase 2 (mitochondrial))
